Organism: Homo sapiens
Source: GeneSigDB
Tissue: Ovarian
Study organism: Human
Platform: Clontech_Atlas_13K
Source paper: PMID 11606393, Table11

Genes (10):
CDK10, CDKN2A, EGR1, ITGA7, ITGB4, LRP1, NME1, NME4, RAC2, RARG

Signature: Ovarian_Kumar01_10genes
Table 1 Identity and GenBank accession of the differentially expressed genes (see Fig. 1) from the parental (2008) and Taxol-resistant (2008/13/4) cells
